# positive regulation of vasculogenesis

Organism: Sus scrofa
Source: Gene Ontology annotations
Aspect: biological process
Evidence codes: IEA electronic annotation

Any process that activates or increases the frequency, rate or extent of vasculogenesis.

Genes annotated directly: involved in, IEA (8):
DSP, CD34, ADM, TMEM100, RAPGEF2, KDR, RRAS, RAP1A

Identifier: GO:2001214
Synonyms: positive regulation of vascular morphogenesis
Parent terms: is a positive regulation of cell differentiation; is a regulation of vasculogenesis
Regulates: positively regulates vasculogenesis
